Coregonus lavaretus: curated Gene Ontology annotations
Source: UniProt-GOA
Evidence codes: ISS sequence or structural similarity

perinuclear region of cytoplasm (cellular component, GO:0048471)
- c-myc (Transcriptional regulator): located in, ISS

calcium ion homeostasis (biological process, GO:0055074)
- gh (Somatotropin): involved in, ISS
- GHA (Growth hormone type A): involved in, ISS

hyperosmotic salinity response (biological process, GO:0042538)
- gh: involved in, ISS
- GHA: involved in, ISS

magnesium ion homeostasis (biological process, GO:0010960)
- gh: involved in, ISS
- GHA: involved in, ISS

positive regulation of phagocytosis (biological process, GO:0050766)
- gh: involved in, ISS
- GHA: involved in, ISS

positive regulation of superoxide anion generation (biological process, GO:0032930)
- gh: involved in, ISS
- GHA: involved in, ISS

regulation of immunoglobulin production (biological process, GO:0002637)
- gh: involved in, ISS
- GHA: involved in, ISS

sodium ion homeostasis (biological process, GO:0055078)
- gh: involved in, ISS
- GHA: involved in, ISS
